# cerebellum vasculature development

Organism: Mus musculus
Source: Gene Ontology annotations
Aspect: biological process
Evidence codes: IMP mutant phenotype

The process whose specific outcome is the progression of the vasculature of the cerebellum over time, from its formation to the mature structure.

Genes annotated directly (1):
- Immp2l (IMP2 inner mitochondrial membrane peptidase-like (S. cerevisiae)): acts upstream of or within, IMP PMID:21824519

Further genes annotated to more specific terms (1):
- Fzd4 (frizzled class receptor 4)

Identifier: GO:0061300
Parent terms: is a vasculature development
Child terms with annotated genes: cerebellum vasculature morphogenesis (1)
